# ZNF574

Organism: Homo sapiens
Source: miEAA, miRTarBase mature

microRNAs (22):
hsa-miR-10a-5p, hsa-miR-10b-5p, hsa-miR-339-5p, hsa-miR-3613-3p, hsa-miR-4293, hsa-miR-4421, hsa-miR-4684-5p, hsa-miR-548ae-3p, hsa-miR-548ah-3p, hsa-miR-548aj-3p, hsa-miR-548am-3p, hsa-miR-548aq-3p, hsa-miR-548c-3p, hsa-miR-548j-3p, hsa-miR-548x-3p, hsa-miR-5699-3p, hsa-miR-593-3p, hsa-miR-596, hsa-miR-6732-3p, hsa-miR-6818-3p, hsa-miR-6895-3p, hsa-miR-7844-5p
